Organism: Mus musculus
Source: Alliance of Genome Resources disease annotations
Evidence codes: IEA electronic annotation

Associated genes (1):
- Nfs1 (nitrogen fixation gene 1 (S. cerevisiae)): implicated via orthology, IEA based on NFS1 (Hsa)

Disease: combined oxidative phosphorylation deficiency 52
A combined oxidative phosphorylation deficiency characterized by infantile onset, lactic acidemia, hypotonia, respiratory chain complex II and III deficiency, and multisystem organ failure that has material basis in homozygous mutation in the NFS1 gene on chromosome 20q11.
Identifier: DOID:0070425
Synonyms: COXPD52; NFS1-RELATED CONDITION
Parent terms: is a autosomal recessive disease; is a combined oxidative phosphorylation deficiency
